Organism: Rattus norvegicus
Source: miEAA, GO Annotations indirect mature

microRNAs (1):
rno-miR-101a-3p

microRNA set: chondrocyte hypertrophy (GO:0003415)
